# adrenoleukodystrophy

Organism: Xenopus tropicalis
Source: Alliance of Genome Resources disease annotations
Evidence codes: IEA electronic annotation

A leukodystrophy that disrupts the breakdown of very-long-chain fatty acids resulting in progressive brain damage, failure of the adrenal glands and eventually death.

Associated genes (11):
- abcd1 (ATP binding cassette subfamily D member 1): implicated via orthology, IEA based on ABCD1 (Hsa), Abcd1 (Dme), Abcd1 (Mmu), PXA1 (Sce), PXA2 (Sce; IEA based on ABCD1 (Hsa)
- abcd2 (ATP binding cassette subfamily D member 2): implicated via orthology, IEA based on Abcd1 (Dme), PXA1 (Sce), PXA2 (Sce), pmp-4 (Cel)
- abcd3 (ATP binding cassette subfamily D member 3): implicated via orthology, IEA based on PXA1 (Sce)
- acsbg1 (acyl-CoA synthetase bubblegum family member 1): implicated via orthology, IEA based on Acsbg1 (Mmu), bgm (Dme), hll (Dme) | marker via orthology, IEA based on ACSBG1 (Hsa)
- acsbg2 (acyl-CoA synthetase bubblegum family member 2): implicated via orthology, IEA based on bgm (Dme), hll (Dme)
- elovl1 (ELOVL fatty acid elongase 1): implicated via orthology, IEA based on Elovl7 (Dme)
- elovl7 (ELOVL fatty acid elongase 7): implicated via orthology, IEA based on Elovl7 (Dme)
- LOC100491214 (matrix metalloproteinase-18): marker via orthology, IEA based on MMP10 (Hsa)
- mmp2 (matrix metallopeptidase 2): marker via orthology, IEA based on MMP2 (Hsa)
- mmp9.2 (matrix metallopeptidase 9 gene 2): marker via orthology, IEA based on MMP9 (Hsa)
- timp1 (TIMP metallopeptidase inhibitor 1): marker via orthology, IEA based on TIMP1 (Hsa)

Further genes annotated to more specific terms (2):
- acox1 (acyl-CoA oxidase 1, palmitoyl)
- pex5 (peroxisomal biogenesis factor 5)

Identifier: DOID:10588
Synonyms: Addison disease and cerebral sclerosis; ALD; ALD (adrenoleukodystrophy); Bronze Schilder disease; diffuse sclerosis; Encephalitis periaxialis concentrica
Parent terms: is a X-linked recessive disease; is a leukodystrophy; is a Metabolic Brain Diseases, Inborn; is a X-Linked Intellectual Developmental Disorders; is a Adrenal Insufficiency; is a peroxisomal disease
Child terms with annotated genes: peroxisomal acyl-CoA oxidase deficiency (1); peroxisome biogenesis disorder 2B (1)
